GO term: UDP-glucose transmembrane transport
Species: Caenorhabditis elegans
Database: Gene Ontology annotations
Description: The process in which UDP-glucose is transported across a membrane.
Identifier: GO:0015786
Parent terms: is a pyrimidine nucleotide-sugar transmembrane transport
Aspect: biological process
Evidence codes: IBA biological aspect of ancestor; IEA electronic annotation

Genes annotated directly (2):
- hut-1 (UAA transporter): involved in, IEA
- Y47G6A.7 (Sugar phosphate transporter domain-containing protein): involved in, IBA
